Organism: Homo sapiens
Source: GTRD 20.06 (part 2 of 3)
Method: at least one ChIP-seq meta-cluster of the factor in the promoter, -1000 to +100 bp from the transcription start site

Bound genes, continued:
ENSG00000261431, ENSG00000261459, ENSG00000261487, ENSG00000261595, ENSG00000261884, ENSG00000262304, ENSG00000263020, ENSG00000263620, ENSG00000263809, ENSG00000263917, ENSG00000263963, ENSG00000264148, ENSG00000264300, ENSG00000264538, ENSG00000264545, ENSG00000264772, ENSG00000264920, ENSG00000265008, ENSG00000265257, ENSG00000265342, ENSG00000265451, ENSG00000265818, ENSG00000266202, ENSG00000266673, ENSG00000266824,
ENSG00000266913, ENSG00000266933, ENSG00000267001, ENSG00000267121, ENSG00000267140, ENSG00000267147, ENSG00000267173, ENSG00000267188, ENSG00000267191, ENSG00000267261, ENSG00000267278, ENSG00000267360, ENSG00000267395, ENSG00000267432, ENSG00000267475, ENSG00000267552, ENSG00000267751, ENSG00000267852, ENSG00000267858, ENSG00000268061, ENSG00000268230, ENSG00000268643, ENSG00000268797, ENSG00000268858, ENSG00000268870,
ENSG00000269107, ENSG00000269172, ENSG00000269303, ENSG00000269646, ENSG00000269755, ENSG00000269859, ENSG00000269961, ENSG00000270149, ENSG00000270177, ENSG00000270316, ENSG00000270344, ENSG00000270419, ENSG00000270604, ENSG00000270761, ENSG00000270775, ENSG00000271040, ENSG00000271099, ENSG00000271119, ENSG00000271200, ENSG00000271335, ENSG00000271380, ENSG00000271443, ENSG00000271538, ENSG00000271741, ENSG00000271853,
ENSG00000271855, ENSG00000271888, ENSG00000271991, ENSG00000272104, ENSG00000272162, ENSG00000272172, ENSG00000272273, ENSG00000272277, ENSG00000272410, ENSG00000272523, ENSG00000272524, ENSG00000272562, ENSG00000272645, ENSG00000272657, ENSG00000272663, ENSG00000272677, ENSG00000272734, ENSG00000272741, ENSG00000272752, ENSG00000272772, ENSG00000272894, ENSG00000272896, ENSG00000272916, ENSG00000272931, ENSG00000273025,
ENSG00000273184, ENSG00000273217, ENSG00000273270, ENSG00000274430, ENSG00000274760, ENSG00000275198, ENSG00000275645, ENSG00000276609, ENSG00000276670, ENSG00000276784, ENSG00000276991, ENSG00000277108, ENSG00000277142, ENSG00000277511, ENSG00000277602, ENSG00000277782, ENSG00000277830, ENSG00000278013, ENSG00000279063, ENSG00000279086, ENSG00000279114, ENSG00000279140, ENSG00000279161, ENSG00000279174, ENSG00000279212,
ENSG00000279257, ENSG00000279259, ENSG00000279306, ENSG00000279407, ENSG00000279491, ENSG00000279584, ENSG00000279613, ENSG00000279689, ENSG00000279753, ENSG00000279799, ENSG00000279886, ENSG00000279901, ENSG00000280040, ENSG00000280186, ENSG00000280187, ENSG00000280194, ENSG00000280247, ENSG00000280277, ENSG00000280414, ENSG00000280417, ENSG00000280530, ENSG00000280607, ENSG00000280717, ENSG00000280734, ENSG00000280987,
ENSG00000281126, ENSG00000281348, ENSG00000282527, ENSG00000282827, ENSG00000282907, ENSG00000282996, ENSG00000283201, ENSG00000283251, ENSG00000283269, ENSG00000283403, ENSG00000283411, ENSG00000283563, ENSG00000283590, ENTPD1-AS1, ENTPD2, ENTPD4, ENTPD6, ENTPD8, EOGT, EOLA1, EOLA1-DT, EOLA2-DT, EP300-AS1, EP400, EPB41,
EPB41L2, EPB41L3, EPB41L4A, EPB41L5, EPC1-AS1, EPDR1, EPG5, EPHA8, EPHX1, EPHX2, EPM2AIP1, EPN1, EPOR, EPRS1, EPS15L1, EPS8, EPS8L1, EPS8L2, ERBB3, ERBB4, ERBIN, ERC1, ERCC1, ERCC5, ERF,
ERGIC1, ERGIC3, ERI2, ERICH1, ERLIN1, ERLIN2, ERMARD, ERN1, ERO1A, ERO1B, ERP29, ERP44, ESD, ESF1, ESPL1, ESR2, ESRP2, ESRRA, ESYT1, ESYT2, ETF1, ETFA, ETFB, ETHE1, ETNK1,
ETNK1-DT, ETS1, ETV3, ETV4, EVC, EVI5L, EVL, EWSAT1, EXD1, EXD3, EXO1, EXOC1, EXOC2, EXOC5, EXOC6B, EXOC7, EXOSC10, EXOSC3, EXOSC5, EXOSC7, EXOSC8, EXPH5, EXTL2, EXTL3-AS1, EYA2,
EYA3, EZH2, EZR, F12, F2RL1, F3, FA2H, FAABTP, FAAH, FAAP20, FAAP24, FADS3, FAF1, FAHD1, FAM107B, FAM110A, FAM111B, FAM114A1, FAM114A2, FAM117A, FAM120B, FAM131A, FAM135A, FAM149B1, FAM161A,
FAM169A, FAM174A, FAM174A-DT, FAM187A, FAM193A, FAM199X, FAM20B, FAM20C, FAM216A, FAM218A, FAM219A, FAM219B, FAM21EP, FAM220A, FAM221A, FAM227B, FAM228B, FAM234A, FAM241A, FAM241B, FAM3A, FAM3C, FAM47E, FAM76A, FAM76B,
FAM81A, FAM86B1, FAM86C1P, FAM86C2P, FAM86EP, FAM86FP, FAM86HP, FAM86JP, FAM86KP, FAM89A, FAM8A1, FAM91A1, FAN1, FANCA, FANCB, FANCE, FANCG, FAR1, FAR2, FARP2, FARSB, FAS, FASTK, FASTKD4, FAT1,
FAU, FBH1, FBLN1, FBLN5, FBN2, FBN3, FBRSL1, FBXL12, FBXL13, FBXL14, FBXL17, FBXL2, FBXL20, FBXL5, FBXL6, FBXL8, FBXL9P, FBXO11, FBXO15, FBXO17, FBXO21, FBXO22, FBXO24, FBXO27, FBXO3,
FBXO31, FBXO34, FBXO34-AS1, FBXO4, FBXO45, FBXO46, FBXO48, FBXO6, FBXO7, FBXW11, FBXW2, FBXW4, FBXW5, FBXW7, FBXW8, FCHO1, FCHSD2, FDFT1, FDX1, FDXR, FECH, FEM1B, FENDRR, FER, FGD4,
FGD5-AS1, FGD6, FGF13, FGFR1OP2, FGFR4, FHAD1, FHIP1B, FHL1P1, FHOD1, FIBP, FIRRE, FIS1, FIZ1, FKBP1B, FKBP3, FKBP4, FKBP7, FKBP9, FLII, FLJ30679, FLJ38576, FLNA, FLOT1, FLOT2, FMNL3,
FNDC4, FNIP1, FNTB, FOCAD-AS1, FOSB, FOSL1, FOSL2, FOXA2, FOXA3, FOXD3, FOXD3-AS1, FOXF1, FOXI3, FOXK2, FOXN2, FOXN3, FOXN3-AS1, FOXO3, FOXP4, FOXP4-AS1, FOXRED1, FOXRED2, FPGT, FPGT-TNNI3K, FRA10AC1,
FRAT2, FRG1, FRG1-DT, FRMD4A, FRMD6, FRMD6-AS1, FRS2, FRS3, FSAF1, FSD1, FSD1L, FSTL1, FTH1, FUBP1, FUBP3, FUNDC1, FURIN, FUZ, FXR1, FXR2, FXYD3, FXYD5, FXYD7, FYCO1, FYTTD1,
FZD4, FZD4-DT, FZD5, FZD7, FZD8, FZD9, FZR1, G2E3, G3BP2, GABARAP, GABARAPL1, GABARAPL2, GABBR1, GADD45G, GALE, GALK1, GALNT10, GALNT11, GALNT18, GALNT2, GALNT4, GALNT6, GALNT7-DT, GALT, GAN,
GANC, GAPDH, GAR1, GAR1-DT, GAREM1, GAREM2, GARNL3, GARRE1, GART, GAS2, GAS2L1, GAS5, GATA2, GATA4, GATAD2A, GATD1, GATD1-DT, GATM, GBA1, GBA1LP, GBX1, GCA, GCC2, GCC2-AS1, GCH1,
GCK, GCLM, GCN1, GCNT1, GCSH, GDF5, GDF9, GDI2, GDPD5, GDPGP1, GEMIN4, GEMIN5, GEMIN8, GET4, GFER, GFI1B, GFOD1, GFOD2, GFOD3P, GFPT2, GGA1, GGA2, GGACT, GGH, GGNBP2,
GGPS1, GGT7, GGTA1, GID8, GIGYF2, GIN1, GINM1, GINS1, GINS2, GIPC1, GIPC2, GIT1, GJA1, GJC1, GK, GLB1, GLE1, GLG1, GLI4, GLIPR2, GLMP, GLRX2, GLRX3, GLRX5, GLT8D2,
GLUD1, GM2A, GMCL1, GMFB, GMFG, GMPPB, GNA11, GNA13, GNAI2, GNAI3, GNAL, GNAQ, GNAT2, GNB1, GNB1-DT, GNB2, GNB4, GNE, GNG12, GNG2, GNG4, GNL2, GNL3, GNPAT, GNPNAT1,
GNPTAB, GNPTG, GNRHR2, GNS, GOLGA2, GOLGA3, GOLGA5, GOLGA7, GOLGB1, GOLIM4, GOLM2, GOLT1B, GON4L, GON7, GOPC, GPANK1, GPAT4, GPATCH1, GPATCH2L, GPATCH8, GPBP1L1, GPC2, GPC5, GPCPD1, GPD1L,
GPD2, GPHN, GPHRA, GPHRB, GPI, GPM6B, GPN1, GPN2, GPN3, GPR137, GPR146, GPR155, GPR157, GPR158, GPR160, GPR162, GPR176, GPR176-DT, GPR37, GPR6, GPR63, GPRC5C, GPS1, GPSM1, GPSM2,
GPT2, GPX1, GPX4, GRAMD1A, GRAMD1B, GRAMD1C, GRB2, GRIN1, GRK1, GRK5, GRK6, GRN, GRPEL1, GRPEL2, GRSF1, GSDMA, GSK3B, GSK3B-DT, GSPT1, GSR, GSTCD, GSTZ1, GTF2A1, GTF2A1-AS1, GTF2A2,
GTF2E1, GTF2E2, GTF2F1, GTF2H1, GTF2H3, GTF2H4, GTF2IRD1P1, GTF3C5, GTF3C6, GTPBP2, GTPBP3, GTPBP4, GUK1, GUSB, GUSBP11, GVQW3, GXYLT1, GYS1, GZF1, H2AC20, H2AZ2, H2AZ2-DT, H2BC6, H3-3A, H4C16,
H4C2, H4C4, H4C8, H6PD, HABP4, HACD1, HACD3, HACE1, HACL1, HACL2, HADHA, HADHB, HAPSTR1, HARBI1, HARS1, HARS2, HAUS1, HAUS2, HAUS3, HAUS5, HAUS5-DT, HAUS7, HAUS8, HAVCR2, HAX1,
HBP1, HBS1L, HCFC1R1, HCFC2, HCG18, HCN3, HCP5, HDAC1, HDAC10, HDAC11, HDAC11-AS1, HDAC3, HDAC5, HDAC6, HDGF, HDHD3, HDHD5, HDHD5-AS1, HDIP1, HDLBP, HEATR5A, HEATR5A-DT, HEBP1, HEBP2, HECA,
HECTD3, HECTD4, HECW2, HEG1, HELB, HELZ, HELZ2, HEMK1, HERC3, HERC4, HERPUD1, HERPUD2, HERPUD2-AS1, HES4, HEXA, HEXA-AS1, HEXB, HEXD, HEXIM1, HEY1, HEY2, HEY2-AS1, HGFAC, HIBADH, HIBCH,
HIF1A, HIF1A-AS3, HIF3A, HILPDA, HILPDA-AS1, HINT1, HIP1, HIP1R, HIPK3, HIRA, HIRIP3, HIVEP1, HJURP, HK1, HLA-DMA, HLCS, HLF, HLX, HM13, HM13-AS1, HMBOX1, HMCES, HMG20A, HMG20B, HMGB1,
HMGB2, HMGCL, HMGCLL1, HMGN2, HMGN4, HMGXB3, HMOX2, HNRNPA0, HNRNPA2B1, HNRNPD, HNRNPDL, HNRNPF, HNRNPK, HNRNPL, HNRNPLL, HNRNPU, HNRNPUL1, HOMER1, HOMEZ, HOOK2, HOXA13, HOXC13, HOXC9, HOXD3, HP1BP3,
HPF1, HPS1, HPS3, HPS4, HPS5, HPS6, HPSE, HR, HRAS, HRK, HROB, HS1BP3, HS3ST3A1, HS3ST3B1, HSBP1L1, HSD11B1L, HSD17B10, HSD3B7, HSDL1, HSF4, HSP90AA1, HSPA12A, HSPA1B, HSPA2, HSPA2-AS1,
HSPA9, HSPB6, HSPD1, HSPE1, HSPE1-MOB4, HTATSF1, HTD2, HTR6, HTR7P1, HTRA2, HTRA3, HTT, HTT-AS, HUS1, HYAL2, HYAL3, HYCC1, HYCC2, HYKK, HYPK, IBA57, IBA57-DT, ICAM3, ICE1, ICE2,
ID3, IDH1, IDH1-AS1, IDH2, IDH3A, IDI1, IDS, IER2, IFFO2, IFI30, IFI35, IFI6, IFNGR1, IFRD1, IFT38, IFT56, IFT80, IGF2BP2, IGF2BP3, IGF2R, IGFBP6, IGFBP7, IGFLR1, IHH, IKBIP,
IKZF5, IL10RA, IL10RB, IL11, IL12A, IL17RB, IL1RAP, IL6ST, IL6ST-DT, ILK, ILRUN, ILRUN-AS1, IMMP2L, IMMT, IMP3, IMP4, IMPA1, IMPACT, IMPDH1, IMPDH2, INA, INAFM1, INCA1, ING2, ING2-DT,
ING5, INIP, INKA2, INO80B, INO80B-WBP1, INO80C, INO80E, INPP1, INPP4A, INPP5A, INPP5F, INPP5K, INPPL1, INSIG1, INSIG1-DT, INSM2, INSR, INTS12, INTS13, INTS14, INTS3, INTS4, INTS9, INVS, IP6K2,
IPO13, IPO4, IPO8, IQCC, IQCH, IQCK, IQCN, IQGAP1, IQGAP3, IQSEC2, IRAG1-AS1, IREB2, IRF1, IRF2BPL, IRF3, IRF5, IRF6, IRF9, IRGQ, IRS2, IRX3, IRX4, IRX5, ISCA2, ISCU,
ISG15, ISG20, ISG20L2, ISLR2, ISOC1, IST1, ITFG1, ITFG2-AS1, ITGA1, ITGA3, ITGA4, ITGA6, ITGA7, ITGAV, ITGB1, ITGB1-DT, ITGB1BP1, ITGB4, ITGB5, ITK, ITPKA, ITPKC, ITPRID2, ITSN1, ITSN2,
IWS1, IZUMO1, JAK2, JAKMIP2, JARID2, JARID2-AS1, JMJD6, JMJD8, JOSD1, JOSD2, JPT2, JPX, JRKL, JUND, JUP, KANK1, KANK2, KANK3, KANSL1, KANSL1-AS1, KANSL1L, KANSL3, KANTR, KAT2B, KAT5,
KAT6B, KAT7, KATNA1, KATNAL1, KATNBL1, KAZALD1, KAZALD1-DT, KBTBD11-OT1, KBTBD3, KCMF1, KCNB1, KCNB2, KCNC1, KCNC3, KCNC4, KCNC4-DT, KCNG3, KCNH4, KCNH6, KCNIP2, KCNIP3, KCNJ4, KCNMB4, KCNN4, KCNQ2,
KCNQ4, KCTD10, KCTD11, KCTD13, KCTD15, KCTD16, KCTD18, KCTD19, KCTD2, KCTD21, KCTD3, KCTD5, KCTD7, KCTD9, KDM1A, KDM1B, KDM2B, KDM3B, KDM4B, KDM4C, KDM5A, KDM5B, KDM5C, KDM8, KDSR,
KDSR-DT, KEAP1, KHDC1, KHK, KHNYN, KIAA0040, KIAA0232, KIAA0319, KIAA0319L, KIAA0513, KIAA0753, KIAA0930, KIAA1191, KIAA1586, KIDINS220, KIF12, KIF14, KIF16B, KIF1B, KIF1C, KIF20B, KIF23-AS1, KIF2A, KIF2C, KIF7,
KIFC1, KIFC2, KIN, KIRREL2, KISS1R, KIZ, KLC1, KLC2, KLC3, KLF10, KLF11, KLF13, KLF15, KLF16, KLF3, KLF4, KLHL11, KLHL17, KLHL21, KLHL26, KLHL27, KLHL28, KLHL32, KLHL42, KLHL7,
KLK8, KLLN, KLRG1, KMT2A, KMT2B, KMT5A, KMT5B, KMT5C, KNDC1, KNOP1, KNSTRN, KNTC1, KPNA2, KPNA3, KPNA4, KPNB1, KPNB1-DT, KPTN, KRABD3, KRAS, KRI1, KRT8, KTN1, KTN1-AS1, L3MBTL2,
LACC1, LACTB, LAMA1, LAMA3, LAMB1, LAMC1, LAMC3, LAMP1, LAMP2, LAMTOR1, LAMTOR2, LAMTOR4, LAMTOR5, LAMTOR5-AS1, LAP3, LAPTM4A, LARP1, LARP1B, LARP4, LARP4B, LARP4B-DT, LARP7, LARS2, LASP1, LATS2,
LBR, LCORL, LCP1, LDB1, LDHA, LDHB, LDHC, LDLR, LEMD2, LEMD3, LENG8, LENG8-AS1, LEPR, LEPROT, LGALS1, LGALS3, LGALS8, LGI4, LGMN, LHFPL5, LHX4, LHX6, LIF-AS2, LIG1, LIMA1,
LIMD1, LIMK2, LIMS1, LIN37, LIN52, LIN54, LIN9, LINC00173, LINC00339, LINC00466, LINC00471, LINC00662, LINC00667, LINC00690, LINC00869, LINC00896, LINC00910, LINC00921, LINC00933, LINC01126, LINC01128, LINC01134, LINC01144, LINC01273, LINC01315,
LINC01399, LINC01409, LINC01431, LINC01465, LINC01535, LINC01547, LINC01569, LINC01600, LINC01607, LINC01635, LINC01664, LINC01703, LINC01770, LINC01775, LINC01833, LINC02026, LINC02166, LINC02321, LINC02352, LINC02356, LINC02361, LINC02482, LINC02593, LINC02614, LINC02693,
LINC02709, LINC02722, LINC02749, LINC02762, LINC02777, LINC02846, LINC02901, LINC02980, LINC02987, LINC03011, LINC03014, LINC03015, LINC03057, LINC03100, LINC03143, LINC03146, LINC03227, LINGO1, LIPT2, LIPT2-AS1, LITAF, LITATS1, LIX1L, LLGL2, LMAN1,
LMBR1, LMBRD1, LMBRD2, LMF2, LMNB1, LMNB1-DT, LMO4, LMO7, LMTK3, LNCOC1, LNPEP, LNPK, LNX2, LOC100130612, LOC100289230, LOC100505942, LOC100506235, LOC100996437, LOC101927143, LOC101927495, LOC101927572, LOC101927793, LOC101929073, LOC101929536, LOC101929609,
LOC102723324, LOC102724087, LOC102724159, LOC105369728, LOC105370532, LOC105370921, LOC105371083, LOC105372435, LOC105372480, LOC107984643, LOC107984948, LOC107985532, LOC107986277, LOC112268173, LOC112268270, LOC122526780, LOC124900193, LOC124900339, LOC124900372, LOC124900375, LOC124900430, LOC124901355, LOC124901405, LOC124903629, LOC124903852,
LOC124904048, LOC124904411, LOC124904522, LOC124904544, LOC124904795, LOC124904890, LOC124904917, LOC124905069, LOC124906892, LOC127814295, LOC730098, LOH12CR2, LOX, LOXL1-AS1, LPAR3, LPCAT1, LPCAT4, LPIN1, LPIN3, LRCH4, LRFN3, LRFN4, LRIF1, LRIG1, LRIG2,
LRIG2-DT, LRP1, LRP10, LRP2BP, LRP3, LRP6, LRP8, LRRC1, LRRC14, LRRC23, LRRC27, LRRC28, LRRC3, LRRC3-DT, LRRC36, LRRC37A3, LRRC37B, LRRC40, LRRC46, LRRC47, LRRC49, LRRC57, LRRC63, LRRC73, LRRC75B,
LRRC8A, LRRC8B, LRRC8D, LRRC8E, LRRD1, LRRFIP2, LRRIQ3, LRSAM1, LRWD1, LSG1, LSM11, LSM5, LSM7, LSR, LTBP2, LTBP3, LTBP4, LTN1, LTO1, LUC7L, LUC7L2, LUC7L3, LURAP1, LUZP1, LYPD3,
LYPD4, LYPD6B, LYPLA1, LYPLA2, LYPLAL1, LYPLAL1-DT, LYRM7, LYRM9, LYSMD3, LYSMD4, LYST, LZIC, LZTS2, LZTS3, M6PR, MACF1, MACIR, MACO1, MACROD2, MAD2L1BP, MAD2L2, MADCAM1, MAF1, MAFA, MAFB,
MAFF, MAFK, MAGEF1, MAGI3, MAGIX, MAGOHB, MAK16, MALAT1, MAML1, MAN1A2, MAN1B1, MAN1B1-DT, MAN2A2, MAN2B1, MAN2B2, MANBAL, MAP1A, MAP1LC3B, MAP1S, MAP2, MAP2K1, MAP2K2, MAP2K4, MAP3K10, MAP3K13,
MAP3K14, MAP3K2, MAP3K2-DT, MAP3K21, MAP3K3, MAP3K6, MAP3K8, MAP4K1, MAP4K1-AS1, MAP4K4, MAP4K5, MAP7-AS1, MAP7D1, MAPK1, MAPK10, MAPK11, MAPK12, MAPK14, MAPK3, MAPK6, MAPK6-DT, MAPK7, MAPK8, MAPK8IP1, MAPK8IP3,
MAPK9, MAPRE2, MARCHF10, MARCHF10-DT, MARCHF2, MARCHF6, MARCHF6-DT, MARCHF7, MARCHF8, MARCHF9, MARVELD3, MAST1, MAST2, MAST4, MASTL, MAT2B, MATCAP1, MATN1, MATN1-AS1, MAZ, MBD2, MBD5, MBD6, MBL1P, MBLAC2,
MBNL3, MBOAT7, MBTD1, MBTPS1, MCC, MCCC1, MCEE, MCL1, MCM10, MCM3AP, MCM4, MCM7, MCM9, MCMBP, MCOLN3, MCRIP1, MCRIP2, MCTP1, MCU, MCUB, MCUR1, MDC1, MDFIC, MDGA1, MDM2,
MDM4, MDP1, MEAK7, MECP2, MECR, MED10, MED12L, MED15, MED16, MED17, MED20, MED21, MED22, MED24, MED26, MED31, MED7, MED9, MEF2A, MEF2D, MEGF6, MEGF8, MEGF9, MEIG1, MELTF,
MEPCE, MESD, MESP1, MET, METAP1, Metazoa_SRP, METTL1, METTL13, METTL15, METTL21A, METTL22, METTL23, METTL25, METTL25B, METTL26, METTL27, METTL2A, METTL2B, METTL8, MFAP3, MFGE8, MFN2, MFNG, MFSD1, MFSD11,
MFSD12, MFSD2A, MFSD6, MFSD8, MGA, MGAT1, MGAT4B, MGME1, MGMT, MGRN1, MGST3, MIA3, MIAT, MIATNB, MIB1, MIB2, MICA, MICAL1, MICAL2, MICAL3, MICALL1, MICOS13, MICU1, MICU2, MIDEAS-AS1,
MIDN, MIEN1, MIER1, MIER3, MIF, MIGA1, MIIP, MIMS1, MIMS2, MINDY1, MINDY2, MINDY2-DT, MINK1, MIOS, MIPEP, MIPEPP3, MIR1226, MIR1289-1, MIR1302-3, MIR153-1, MIR1538, MIR17HG, MIR191, MIR210, MIR210HG,
MIR2113HG, MIR22HG, MIR301B, MIR3178, MIR3180-4, MIR3181, MIR3188, MIR3190, MIR320A, MIR3659HG, MIR3663, MIR3913-1, MIR3928, MIR3936HG, MIR4449, MIR4453HG, MIR4470, MIR4479, MIR4515, MIR4522, MIR4665, MIR4674, MIR4710, MIR4726, MIR4757,
MIR4999, MIR5087, MIR5188, MIR548AW, MIR5588, MIR5695, MIR5696, MIR5708, MIR574, MIR6080, MIR6090, MIR638, MIR6790, MIR6853, MIR760, MIR770, MIR9-1HG, MIR933, MIRLET7I, MIRLET7IHG, MIS18A, MKI67, MKNK1, MKNK2, MKRN1,
MKRN2, MLEC, MLF2, MLH1, MLLT1, MLLT10, MLLT3, MLXIP, MMADHC, MMEL1, MMP11, MMP24OS, MMS19, MMS22L, MMUT, MND1, MNMIP1, MNT, MOB1A, MOB1B, MOB3C, MOB4, MOCOS, MOCS1, MON1B,
MON2, MORC2, MORC3, MORF4L1, MOSPD2, MOSPD3, MOXD1, MPC1, MPC2, MPHOSPH10, MPHOSPH6, MPHOSPH8, MPI, MPLKIP, MPND, MPP1, MPP2, MPP3, MPV17L2, MRAP2, MRFAP1L2, MRGPRG-AS1, MRI1, MRM3, MRNIP,
MRNIP-DT, MROH1, MROH8, MRPL1, MRPL10, MRPL11, MRPL16, MRPL18, MRPL20-AS1, MRPL24, MRPL27, MRPL28, MRPL33, MRPL34, MRPL38, MRPL39, MRPL4, MRPL40, MRPL44, MRPL45, MRPL49, MRPL50, MRPL51, MRPL55, MRPS12,
MRPS14, MRPS16, MRPS18B, MRPS24, MRPS27, MRPS28, MRPS31, MRPS31P5, MRPS34, MRPS35, MRPS5, MRPS6, MRTFA, MRTFB, MSC, MSH6, MSL1, MSRB1, MSTO1, MSX1, MT2A, MTA2, MTA3, MTAP, MTARC2,
MTCH1, MTCL2, MTCO3P12, MTDH, MTF1, MTF2, MTFMT, MTFR1L, MTHFD1, MTHFD1L, MTHFD2L, MTHFR, MTHFS, MTHFSD, MTIF2, MTM1, MTMR10, MTMR12, MTMR14, MTMR2, MTMR3, MTMR4, MTMR7, MTMR9, MTNAP1,
MTND5P11, MTPN, MTRES1, MTSS2, MTUS1, MTUS1-DT, MUC3A, MUS81, MUTYH, MVD, MVP, MXD3, MXD4, MXI1, MXRA7, MYADM, MYBBP1A, MYBL1, MYBL2, MYC, MYCBP, MYCBP2, MYCBP2-AS1, MYDGF, MYH14,
MYH9, MYH9-DT, MYL11, MYL12A, MYO10, MYO19, MYO1B, MYO1C, MYO1D, MYO1F, MYO3A, MYO5A, MYO5B, MYO9A, MYO9B, MYORG, MYPOP, MYSM1, MZF1, MZT2A, MZT2B, NAA10, NAA20, NAA30, NAA35,
NAA80, NABP1, NABP2, NACC1, NADK2, NAGA, NAGK, NAGLU, NAIF1, NALT1, NAMPT, NAMPT-AS1, NAP1L1, NAP1L4, NAPA, NAPB, NAPG, NARF, NARF-AS2, NAT14, NAT9, NBEAL1, NBEAL2, NBPF1, NBPF11,
NBPF25P, NCAPD2, NCAPG2, NCAPH2, NCBP1, NCBP3, NCDN, NCKAP5-AS2, NCLN, NCOA1, NCOA2, NCOA3, NCOA5, NCOR2, NCR3LG1, NCSTN, NDE1, NDEL1, NDFIP1, NDOR1, NDRG1, NDST1, NDST2, NDUFA13, NDUFA5,
NDUFA6, NDUFA6-DT, NDUFAF3, NDUFAF5, NDUFAF6, NDUFB11, NDUFB2, NDUFB3, NDUFS7, NDUFV2, NDUFV2-AS1, NDUFV3, NEBL, NECAB2, NECAP2, NEDD4, NEDD4L, NEIL1, NEIL2, NEIL3, NEK11, NEK2, NEK5, NEK7, NELFA,
NELFCD, NELFE, NELL2, NEMP2, NEMP2-DT, NENF, NEO1, NEPRO-AS1, NET1, NEURL1B, NEURL4, NEUROG1, NF2, NFAT5, NFATC2IP, NFE2L1, NFE2L1-DT, NFE2L2, NFE2L3, NFIB, NFIC, NFKB2, NFKBIA, NFKBID, NFKBIL1,
NFKBIZ, NFRKB, NFYA, NGLY1, NHERF1, NHERF2, NHLRC3, NHP2, NHSL3, NIBAN3, NICOL1, NID1, NIFK, NIN, NIPAL1, NIPSNAP1, NIPSNAP3A, NIT1, NIT2, NKAIN1, NKAIN4, NKD1, NKILA, NKTR, NKX2-8,
NLE1, NLGN1, NLN, NLRC5, NLRX1, NMD3, NME2, NME3, NME7, NME9, NMNAT1, NMRAL1, NMRK1, NMT1, NMT2, NMU, NNT, NOC2L, NOC4L, NOD1, NOL11, NOL3, NOL4L, NOL7, NOLC1,
NOM1, NOP16, NOP2, NOP56, NOP9, NORAD, NOS1AP, NOSIP, NOTCH1, NOVA1, NOVA1-DT, NOVA2, NOX5, NOXA1, NPAS1, NPAS3, NPAT, NPC1, NPC2, NPHP1, NPHS1, NPLOC4, NPRL2, NPTX2, NPTXR,
NQO2, NQO2-AS1, NR1H2, NR2C1, NR2C2, NR3C1, NR3C2, NR6A1, NRAS, NRAV, NRBF2, NRBP1, NRCAM, NRDE2, NRGN, NRM, NRN1L, NRP2, NRSN2, NRSN2-AS1, NSD2, NSFL1C, NSG1, NSL1, NSMCE2,
NSMF, NSUN2, NSUN6, NT5C, NT5C2, NT5C3A, NT5DC1, NT5DC3, NT5E, NT5M, NTAN1, NTAQ1, NTN3, NUB1, NUBP2, NUCB1, NUDCD3, NUDT10, NUDT16, NUDT16-DT, NUDT16L1, NUDT19, NUDT4, NUDT7, NUDT8,
NUF2, NUFIP1, NUP133, NUP153, NUP155, NUP160, NUP188, NUP43, NUP50, NUP50-DT, NUP85, NUP93, NUP93-DT, NUTF2, NVL, NXN, NXPE3, NXPH4, NXT1, NYAP1, OARD1, OAT, OAZ1, OBSCN-AS1, OBSL1,
OCA2, OCIAD1, ODAD1, ODAD3, ODF2L, ODR4, OFD1, OGDH, OGDHL, OGFOD2, OGFOD3, OGG1, OLA1, OLFML2A, OLIG1, OLIG2, OOEP, OPA1, OPN3, OPRL1, ORAI1, ORAI2, ORAI3, ORC2, ORC3,
ORC4, OS9, OSBP2, OSBPL10, OSBPL1A, OSBPL3, OSBPL6, OSBPL9, OSER1, OSER1-DT, OSGIN2, OSR2, OST4, OSTF1, OSTM1, OTUB1, OTUB2, OTUD4, OTUD7A, OTUD7B, OTULIN, OTULIN-DT, OVCA2, OXCT1, OXNAD1,
OXR1, OXSR1, P4HA1, P4HA2, P4HB, PA2G4, PABIR1, PABPC1, PABPC4, PACS1, PACSIN2, PAFAH1B1, PAFAH1B2, PAFAH1B3, PAFAH2, PAICS, PAK1IP1, PAK2, PAK4, PALD1, PALS1, PAM, PAM16, PANK2, PANK3,
PANK4, PANX1, PAPOLG, PAPSS2, PAQR3, PAQR4, PAQR5, PAQR5-DT, PAQR8, PARD3B, PARD6A, PARD6B, PARK7, PARL, PARN, PARP1, PARP11, PARP16, PARP2, PARP4, PARP6, PARP9, PATJ, PATZ1, PAX2,
PAX6, PAX9, PAXBP1-AS1, PBK, PBRM1, PBX4, PC, PCBD2, PCBP1, PCBP1-AS1, PCDH9, PCF11, PCGF1, PCGF2, PCGF3, PCGF3-AS1, PCGF5, PCK1, PCLAF, PCLO, PCM1, PCMT1, PCMTD1, PCMTD2, PCNA,
PCNP, PCNT, PCNX1, PCNX2, PCNX4, PCNX4-DT, PCSK4, PCSK6, PCYOX1, PCYOX1L, PCYT1A, PDCD10, PDCD2, PDCD2L, PDCD5, PDCD6, PDCD6IP, PDCL3, PDE11A, PDE2A, PDE2A-AS1, PDE4C, PDE4D, PDE4D-AS1, PDE5A,
PDE8A, PDF, PDGFC, PDHA1, PDHX, PDIA3, PDIA4, PDIA6, PDIK1L, PDK1, PDK2, PDLIM2, PDLIM3, PDLIM5, PDLIM7, PDP2, PDPK1, PDPR2P, PDSS1, PDSS2, PDXDC1, PDXDC2P, PDXDC2P-NPIPB14P, PDXK, PDZD2,
PDZD7, PEBP4, PECR, PEDS1, PEDS1-UBE2V1, PEF1, PELI1, PELI3, PELO, PELO-AS1, PEPD, PER1, PER3, PERP, PEX1, PEX10, PEX11B, PEX14, PEX16, PEX3, PEX5, PFDN1, PFDN2, PFDN4, PFKFB2,
PFKFB3, PFKFB3-AS1, PFKFB4, PFKL, PFKM, PFKP, PFN1, PGAM5, PGAP4, PGBD1, PGBD5, PGD, PGLS-DT, PGM2, PHAF1, PHB1, PHC2, PHC3, PHETA1, PHETA2, PHF1, PHF19, PHF23, PHF3, PHF5A,
PHF7, PHKA2, PHKB, PHKG2, PHLDA1, PHLDA3, PHLPP1, PHOSPHO1, PHOSPHO2, PHPT1, PHRF1, PHYH, PHYKPL, PI4K2B, PI4KA, PIAS1, PIAS3, PIBF1, PICALM, PICART1, PIDD1, PIEZO1, PIGA, PIGG, PIGN,
PIGP, PIGQ, PIGS, PIGU, PIGW, PIK3CA, PIK3CA-DT, PIK3CD, PIK3CD-AS2, PIK3IP1, PIK3R1, PIK3R2, PIM1, PIM3, PIN1, PIN1-DT, PIN4, PINK1, PINX1, PIP4K2A, PIP4K2B, PIP4K2C, PISD, PITPNA-AS1, PITRM1

Factor: KLF12 (KLF transcription factor 12)
